venous insufficiency
Homo sapiens, Rat Genome Database disease ontology annotations

A vein disease that is characterized by impaired flow of blood through the veins.

Identifier: DOID:10128
Synonyms: peripheral venous insufficiency; Venous Insufficiencies
Parent terms: is a vein disease
Child terms with annotated genes: chronic venous insufficiency (2)
Evidence codes: IAGP association of genotype and phenotype; IEP expression pattern

Genes annotated directly (6):
- COL1A1 (collagen type I alpha 1 chain): IAGP from ClinVar PMID:25741868
- COL1A2 (collagen type I alpha 2 chain): IAGP from ClinVar PMID:25741868
- GSTT1 (glutathione S-transferase theta 1): susceptibility, IAGP PMID:22766250
- ICAM1 (intercellular adhesion molecule 1): susceptibility, IEP PMID:25495610
- TGFB2 (transforming growth factor beta 2): IAGP from ClinVar PMID:25046559
- TRPV4 (transient receptor potential cation channel subfamily V member 4): IAGP from ClinVar PMID:15152081

Further genes annotated to more specific terms (2):
CAT PECAM1
